Factor: JUNB (JunB proto-oncogene, AP-1 transcription factor subunit) (part 5 of 6)
Species: Homo sapiens
Database: GTRD 20.06
Method: at least one ChIP-seq meta-cluster of the factor in the promoter, -1000 to +100 bp from the transcription start site

Bound genes, continued:
LINC02963 PI4K2B KLRK1-AS1 MIDN PPP2R5A ENSG00000242770 ZFAT RBM15-AS1 RAMAC CBLL1 RFT1 ENSG00000267446 ENSG00000269921 ENSG00000260475 NIN CCDC90B ST6GALNAC4P1 PTGES2-DT DDX56 AC007495.1 AC003991.1 RN7SL635P PUM2 ENSG00000205534 RNU7-2P
FAM177B SRD5A1 DECR1 ENSG00000244283 AC011352.1 SELENOW ENSG00000206120 ARL14 SAMD12 ENSG00000270136 NANOS3 LFNG TLL2 ENSG00000254929 LRRC51 CCR3 PRRT1 AIFM2 TMEM35B THOC6 RNF139 AC008875.1 MCM8-AS1 ARPC5 GPATCH8
PCBD2 ENSG00000248503 SPOCD1 CLPX LOC105378209 EEF1D PLPP3 NPIPB8 CEP44 AC026803.1 RALA RNU6ATAC13P SUPT3H LNC-LBCS ZNF593OS LOC124903418 TOM1L1 KIF23-AS1 ENSG00000254527 COMMD2 RNA5SP531 LDHA LMLN NCAPH IKBKG
ACP2 ENSG00000277830 AL121759.1 MIR1296 CHCT1 HYCC1 CCDC42 PPM1A KNL1 ITGAX ENSG00000218730 LOC101928894 FUNDC2 ENSG00000277755 WDR26 HM13 ACYP2 UMAD1 MEGF9 DGAT2-DT AC005332.4 TEX30 IQGAP1 ENSG00000223478 LINC03040
IRAK1 LOC124900275 AL034376.2 MALSU1 PYCR1 PML ENSG00000231544 MZB1 MTUS1 LOC107984643 KCTD16 RALBP1 ALLC PDE7B-AS1 CENPW EXOC5 ENSG00000226243 CDIN1 TOMM34 LINC02958 UGDH-AS1 RPS3AP38 INTS7 DMXL1 ENSG00000260778
ENSG00000276089 CD163L1 KXD1 ENSG00000257896 AP003419.3 LINC01755 INCA1 AC015849.2 UQCRFS1-DT LOC124905134 NRIP1 PPP1R21 ENSG00000246334 BCAS3 SEMA4F HMGB3P27 ATP6V1G2-DDX39B RNU6-565P DDIT4 RAET1L AL359979.1 IRF2 ENSG00000220412 MTG2 SLC16A6
RAB5IF GLO1 TTC24 YIPF6 PHLDA1 IGF2R AC135782.2 SOX6 RPS29 GPATCH2L WASHC5 LOC101929609 LAGE3 TMUB1 ERBIN USP35 ACOXL ENSG00000232104 ENSG00000268364 DCAF11 TOB1 PKN1 TAF1D TFAM KCTD14
SEC24B-AS1 ENSG00000225642 CNP ENSG00000279086 RNU7-111P AC062032.1 IL6R VEZT RRAGC-DT GABARAP KLKP1 AC005632.3 AL020997.2 C10orf95-AS1 FOSL2 TRIM22 SMIM1 ENSG00000263370 CCDC59 ACLY ENSG00000228242 RAB3B RPSAP65 TRAV19 ZNF354B
AL135818.2 CHST9 FOXB1 SCP2 POMT1 PRAG1 ZNF134 KIAA1671 ENSG00000176222 EIPR1 GTPBP6 ARHGAP45 MTCO3P12 ZNF548 PALB2 LOC105379311 MFN2 BOP1 DDRGK1 RGPD8 POLE3 TMEM63C GNG7 LMF1 ZNF674-AS1
CDKL1 RNU4-1 TTLL13 ANKRD13C NOL8 CTSL ZNF589 TMCO6 AC084398.2 IL17D MXI1 RPL7P25 GBP3 SEC11C GLI4 SASS6 PRMT2IP THBS4 ICA1L STAT4-AS1 PEPD LOC124901409 ENSG00000249846 ENSG00000250678 ASS1
RPL31P29 AC130650.2 ATP5MJ ENSG00000278999 AC022364.1 KBTBD4 NIBAN2 MKNK1 AF064860.1 AK9 CCDC85A MTLN CCDC149 CCDC91 NAIF1 AL359643.2 PSMA3-AS1 PADI1 WDR59 SMURF2 SPN PDZRN3 DTX4 AC119427.1 TMEM41A
RPL13P5 NAXD-AS1 TPPP3 KLHL38 ENSG00000237945 GALNT16 LINC00940 SEMA3E AC079921.2 GMFB ENSG00000217078 SIGLEC15 DYNC2I1 PDGFRL RGS14 TRAJ12 KRTAP27-1 DOCK6 C16orf95-DT LINC02739 ENSG00000239941 C2CD4D AC023389.1 H2AC17 ROCK1
GTPBP2 LNX2 RN7SL282P LOC100421465 SNORA84 RAC1 ENSG00000275559 LINC01354 PPP1R36 PRIM2 PALMD SAV1 MYO9A HNRNPA3 PLEKHF2 MEX3A YPEL5 HSF2BP CDC37L1 MAP7D1 ENSG00000255121 CAMTA1 ESR2 TMEM184B UIMC1
ENSG00000270896 PCED1B-AS1 TMEM52B WASF1 TOX4 ENSG00000280048 ATF6B ENSG00000228111 GTSF1 ENSG00000241636 PTGR2 AL157392.3 ENSG00000251079 HYAL3 AC090971.1 ENSG00000229015 NPAS4 ZNF813 RPS3 TRIML2 SLC10A7 ADGRE3 C1RL CACHD1 MIR5683
THEM4 CCT6A AP1G2 SPPL2B ZRSR2 HILPDA-AS1 TUT4 KLRC3 AL603840.1 SLC2A1 HYOU1 RNU6-95P DAG1 LOC101928782 GARS1 ENSG00000250929 LOC284788 ZNF510 SLC33A1 CIMIP5 TMEM43 COP1 DYNLRB2 RALY EIF3M
ENSG00000258427 P2RY12 LOC100421870 LINC02361 MSGN1 RRP36 ATP8A1 SAP30-DT ENSG00000274836 ENSG00000214145 AC092675.1 PDCL MRI1 NFATC4 CACNA1D U8 ATP5MC1 ATG16L1 CXCR2 EVA1C ENSG00000272865 CKS1B BCAN-AS2 MIR4710 LOC105372480
HSF2 SYNE3-AS1 ZNF81 LINC00613 AC092687.2 CARM1 MIR550B1 SIM2 MCC LOC101928708 ATP6V1D AC092941.1 ENSG00000267471 CREB3L1 PECR RPL7P52 ASPH LINC02265 CCDC163 RNF13 ENSG00000233590 PCAT19 ANKS1A LRIG2 AL135905.1
SMIM19 PPP1R37 SIRT3 ENSG00000273007 ALS2CL KDM3A USPL1 ENSG00000264350 RASA2 RAB3A RABGAP1L-AS1 FOXA3 ENSG00000238055 RRM1 ENSG00000252139 LONRF3 SCN1B NFE2L1-DT MT1X HSF1 ENSG00000276100 RBMXL1 SNHG7 GLRA1 PPM1L
RTL6 ENSG00000277602 EEF1DP5 CBX3 VCPKMT ENSG00000237074 RAVER2 GTF2A1 CEBPB XPR1 NANP MAP2K1 TARDBP RNA5SP241 MCM7 ACP3 CEP192 BPHL DNAJB11 LINC03014 SOAT1 MMS22L AJUBA NQO1 LINC01806
PHTF2 ENSG00000279048 MYO5C TLE1-DT TNFSF8 GBA1 RAB24 SLC35B3 ENSG00000253961 PARP8 PRPF40B DCXR ZMAT3 ENSG00000268804 ATP5F1E HYPK CCNE1 CLN8 GAN AC114488.3 KRT6B TOMM22P6 GMCL1 CRLF1 CLDN3
CTSC LOC124900339 PKP4 USP40 ENSG00000277108 SLC51A ENSG00000263096 AC015912.3 ENSG00000240050 ELOVL3 AC004231.3 EMC7 MIR4493 VGLL3 TIMM13 SLC7A11 CBX8 ENSG00000271855 PQBP1 BRSK1 ENSG00000250612 AC130371.1 RNA5SP434 ENSG00000224523 NPHP3-ACAD11
NOC2L EIF1 IFI27L2 AC090844.2 AC108134.3 METTL15 KAT7P1 PPP1R3D SAA1 MTCO3P31 FAT1 ZCCHC8 EFNA4-EFNA3 NCAPG FLNA SNORD114-16 SHF ENSG00000279133 ZFP36 MGST2 SNORA26 LINC01637 TC2N HASPIN AC007953.1
ENOX2 MIR8062 SH3GL1 B4GALT1 RNA5SP180 RNY4 GNA15-DT ANKZF1 GIMAP5 MIR549A DPEP1 RNU2-6P LOC124905293 AC005785.1 HECTD3 IL2RB NUDT2 DERL2 AL139246.5 ENSG00000249020 HNRNPDL MTSS1 AL606468.1 STX12 MAPRE1
CAMSAP2 CDC37 DEPDC1B TTC16 PIP5KL1 MED23 CTDSPL2 HM13-AS1 ACY1 RNU6-946P ENSG00000232725 MAPKAPK5 ARHGEF19 CRB1 TSTD3 RPS14 BLOC1S5-TXNDC5 LOC101927588 ZNF611 FOXN2 ENSG00000258957 CSTBP1 MGP ALOX5AP IFIT5
ENSG00000181222 GCFC2 RPP40 SLC4A4 SAT1 VAMP8 LINC00941 H2AZ2 LRRC71 ENSG00000274915 IRF3 ENSG00000278621 ENSG00000250488 ADAMTS6 NFE2L1 CHMP3 PHF13 TONSL RHOQ ENSG00000230140 NIPA1 AC132872.1 OR10S1 AC079949.1 ENSG00000234569
RASSF5 AP000936.1 EMD DYNC2I2 RNF217 ENSG00000232098 ATIC CCDC50 MEN1 NSUN4 CAB39L BAG6 CDC45 WDR83 MRGPRX3 C1orf116 RAG1 HECW2 ENSG00000243440 CLIP1 AQP5-AS1 MTF1 MIR320A SLC4A7 TUBGCP6
AC020551.1 SDHAP2 ZFR TMEM63B YIPF5 FAM187A AC103996.3 RNF213-AS1 ANKFY1 ENSG00000224647 ZNF320 PDE4DIPP6 CELF1 ARSA AL445307.1 ENSG00000273571 AC002470.1 TRAPPC6B GLS2 MCU FNBP1 ARL2BPP10 TRAF3IP2-AS1 MGAM TFIP11
LOC100420066 DMGDH ZNF790-AS1 MYZAP LINC02112 NUAK1 LINC01348 SIX5 LRRC43 NUP54 SLTM ENSG00000279613 DNAJB8 AC099681.2 TMEM187 IGSF21 CCNT2 ZNF555 CACNB1 RAB13 LOC124900555 CUL5 RRP1 FBLN1 APC
ZNF416 ENSG00000258048 CDC42SE2 MRPS34 SLC25A45 H2AC11 UST AF230666.1 ANTXR1 SOCS3-DT CGA GRHL3 BCS1L ENSG00000268870 ACOT13 RNF222 AC091096.1 UBE3D AP003774.1 BFSP2 HDGF PIGW EVPL PCDHA5 BSDC1
BTG2-DT KIF20A AC092117.1 FBXO47 ARRDC4 STYX PIGU POSTN AC096745.2 PCED1B IL7R GPRC5A ATXN1L MIR4479 H2AC25 PIP5K1A ATP5F1A NUP93 PTAFR SNRPA LOC124901355 LARP6 SPRTN COPS2 STT3A
MBOAT2 RMDN1 EDEM1 NPR1 ENSG00000254418 EMP1 KPTN CELSR2 NCOA4 CDK4P1 UBOX5-AS1 ENSG00000252238 RFXAP PYCR3 SYVN1 FKBP9 F2RL2 MLF1 ENSG00000215110 RBM22 PDZK1IP1 DCTN6-DT MTCO3P47 PER1 EXOG
MACROH2A1 AHI1 ARHGEF7 RPL31 CABLES1 TERF1 NIF3L1 KTN1 C6orf62 GPR132 RFX8 RNU6-2 SELENOH HSD17B14 LZTR1 LRRC37A6P C20orf141 CHTF18 C21orf58 AC013451.2 RNU6-954P MIR4733 ENSG00000205579 GPR35 SMG9
CELF2 ZDHHC17 TRMT1L RRP12 ZBTB20 LINC01431 LINC02274 CATSPER1 SNF8 ELAPOR1 OARD1 LINC02735 RPL10P15 DHRS13 FERRY3 CD40 NOM1 PLAU TXNRD1 SCIMP XIST CD53 PSMD14 ZNF879 TRIM25
KLC4 TBC1D15 RAB12 FIG4 GTSF1L FOXO1 MYL5 CHN1 FMR1 IMPDH2 ZNF436-AS1 TCHP PUSL1 MRPL15 MAPK8IP1 HNRNPA0 IMMP2L FPGS LINC03070 LCK TCEANC BAG3 CDK9 JTBP1 WARS2
AC003101.2 SLK AL009181.1 OSGEPL1-AS1 FMO4 ENSG00000275634 LINC02068 COL19A1 ZNF24 CNOT9 NDUFS3 AC011498.1 LTO1 RAB17 BHLHE40-AS1 TRMT112P2 IRF2BP1 ENSG00000259164 SLC4A9 CBX1 ENSG00000257155 RNF10 LINC00547 ANKRD2 ENSG00000236255
IRF1 ENSG00000261459 SIPA1L1 ERV3-1 UBR5 C3orf38 STC2 SPRED1 CSTF2T NSL1 ZNF143-AS1 AC008937.1 ALG8 SYNJ2 RNF212B RPL35A DCUN1D2 CHI3L2 NR1I2 XRCC1 ADIPOR1 DNAJC30 YRDC ENSG00000227508 WDR11-DT
TMEM208 ENSG00000201581 IGLV3-22 SLC17A1 ENSG00000251670 DCUN1D5 ATG4B PHKA2 AZI2 MDFI SLC20A2 ENSG00000234283 ENSG00000227722 C17orf67 SNORD1C RDH14 ENSG00000235243 SLC39A2 KLF11 ACKR2 CRELD1 AL161668.1 CNOT3 ENSG00000267416 LINC02547
SCLY ENSG00000273331 TMCO4 AL021878.2 TMPRSS3 LINC01484 MIF ENSG00000267477 TBC1D12 DPF1 AC126696.1 APBB3 ANKEF1 NR4A1 ARMCX5 PLEKHB1 DENND11 IGSF9B ENSG00000238018 PLEKHG3 SF3B1 CALCOCO2 GMPSP1 PIERCE1 GPI
CTNS ENSG00000259132 DDX51 PYGM SS18 NFKBIA DGKD SH3D19 ZNF74 TPRN THBD NAA38 GLRX SERTAD3-AS1 SAT1-DT AC105105.1 NAF1 CLEC16A ATP5MC2 ZNF14 WDR47 USP48 RNA5SP131 CRYBA2 ARF1
PRKCH OVGP1 RPP14 SLC35H1 CXorf38 ZNF264 ENSG00000267526 RN7SL738P AC010327.5 HNRNPF CENPT AC242426.2 SSBP4 LOC124901990 VGLL4 AL138831.2 LINC01444 MIR6081 UQCR11 MIR2117HG AL732314.6 SKP1 DDX5 AC005912.2 PLEKHG2
ANKRD17 MIR4470 PSEN1 ARRDC3-AS1 SNAPC5 PALM MLXIP OR2T4 BX322234.2 MPDZ PTRHD1 XKRX RNF19B ZNF761 PIK3CG RNU1-19P STRA6 NTNG2 POLR1G HACD1 NDUFB11 METTL14 ENSG00000249755 ZC3H12D SRRM3
ENSG00000253182 GALE MIR7849 MMP24 DERL1 SKIL DCAF6 PDCD11 FRG1-DT APOBEC1 AC139530.1 AXL ASNS TLCD2 MORC4 EEF1B2 ATP5PO ENSG00000236930 GGNBP2 ENSG00000258956 MAPK6 ENSG00000172014 ENSG00000145391 PSMD9 AC090527.3
LINC00472 KLF7 PPM1B PAK1IP1 AC116609.2 KLHL4 GFPT1 JOSD1 EP400P1 ADPRHL1 NT5E ENSG00000267737 GJC1 ENSG00000248740 SNHG3 LINC01303 AC068790.3 MTA3 SLX9 AC087623.3 ENSG00000233396 LOC124909376 AP1AR MIEF2 ENSG00000280151
ENSG00000235848 PARP3 PBX2 TNFRSF11A PNPO AC133550.3 DDC DDX3Y THAP2 AL136115.1 ADPRM SKA1 AC139768.1 PXYLP1 CS DENND6B AC004839.2 RN7SL555P TMEM91 PER2 LINC03015 PNPLA2 ENSG00000268133 ATP1B1 LINC02997
P4HA2 HADHB ENSG00000272146 ENSG00000274823 WDR13 SEC1P TMEM231 ZNF850 ANKRD20A3P AL358790.1 WNT2B ENSG00000248884 ENSG00000250195 ENSG00000273432 PRR14L CREB3L4 WHAMM AC104123.1 TSPAN18 SHE NGLY1 SEC61A1 DHRS4L2 AC009041.1 LUM
ZNF295-AS1 ENSG00000234336 GNA13 ENSG00000260156 PPP1R15B CEP78 CST5 ENSG00000253603 ENSG00000248539 PROSER3 GRWD1 LINC03143 CEP63 KDM5B TUBA1B AJ009632.1 CXCL2 EIF4B ENSG00000258465 EPN3 EIF3J ENSG00000255951 SFMBT1 REL-DT NLGN2
R3HCC1 CYB5R2 TPRKB HSPA8 LIPE KHK ENSG00000261235 STK17B RTP1 TSR2 TCF25 WTAP NSUN3 SLC15A4 APCDD1L-DT FFAR2 TAF11 EXOC4 KIF17 JTB MIR1183 AC040170.1 NR4A3 AP001469.3 KLF13
MRM1 AC091493.1 PIAS4 ENSG00000259370 CPT1C TMCO2 PLEKHA7 SEC31A ATXN1 HP1BP3 VAPB LOC124905013 RNU6-841P CREBL2 SNRPF ORC3 SIKE1 TENM3 ZC3H7A ENSG00000227245 ERMARD ENSG00000267335 RAD50 AC092435.1 BRCA2
ATP5PD STK24 MIDEAS ARAP3 TBP CFP ENSG00000205464 EEPD1 STRADB DENND4B FAM234B LINC00339 ENSG00000267144 CFAP251 RETREG3 HNF4A ENSG00000254433 ASCC1 TAGLN2 TMEM11 LSM5 RBBP9 PRKAG3 NCKIPSD LINC01111
AC130404.1 UBE2G2 PTTG1IP PPFIBP2 BGLAP HSPA2-AS1 TRAPPC2B NR2F2-AS1 ENSG00000262810 KPNA3 TOB1-AS1 ENSG00000271361 RPL7AP74 IGF2BP1 PEX1 ILF2 MTERF4 GATC PTPN13 AC009134.1 LRR1 POFUT2 COL17A1 SH3GL3 ENSG00000231622
CCDC191 DIO2 RAD51-AS1 ENSG00000262067 SLC19A3 HESX1 MYO10 CYRIA GGACT RPL27A ZSCAN29 RAP2C-AS1 RNU6-610P SLC41A3 FAM43A RBPJ KRTAP2-3 ENSG00000227262 PLEK SGSM2 ERGIC2 MIR374B AC044849.1 TMEM106C MLLT3
CKAP5 ENSG00000253618 ANP32E MS4A6E GALNT3 PI16 MIR3912 FANK1-AS1 PAXIP1-DT HR SLC6A11 AL121892.1 ENSG00000223847 ENSG00000279753 ZFP14 HIGD1A MRPL11 PCBP4 ZFYVE19 PIAS1 LENG8 DOHH MEMO1 GAS5 MTHFD2L
PRUNE2 SLC29A1 MIR4483 DCTN2 UBQLN1 HSD17B1-AS1 AC068724.1 PCYT2 KIF11 RTP4 RN7SKP247 STAG1-DT HSPA12A AC010445.1 DACT3-AS1 ENSG00000272273 APOL6 MAP4 DIS3 PCNX1 PCDHA11 RNU6-620P AC003102.1 MICA DOCK7
RBMS1 MIRLET7A2 PRDM11 LOC105372430 HCG11 ECH1 GET1 CBR1 WAS CYP24A1 APP-DT ENSG00000271616 RBM18 ENSG00000262587 HARBI1 RGSL1 ABCC5 SEPTIN7P2 GZMB GSTP1 H4C4 USP4 RNU6-1160P CTSF TMEM268
SHMT1 AL078605.1 VIRMA LSG1 LINC02276 SSR4 FEM1A RNVU1-31 AEBP1 ENSG00000278687 HMGN1P32 DMAC2 POP5 MAZ USF3 HSD17B12 FXYD2 AL139099.1 PRDM15 FN1 AL035045.1 ENSG00000232212 MIR6860 ENSG00000254842 SNAI3-AS1
SH2D1B AC129492.2 KRABD2 ENSG00000238231 SLF2 BAG4 ENSG00000235083 CCDC88C NCOA3 GCNT2 CD82 UTP6 PRCD PSME3IP1 RPS2P37 SIPA1L3 DOCK10 DARS1 TXNDC12 ENSG00000242759 AC013356.3 KIFAP3 AL049812.2 MYCBPAP MS4A5
LRCH1 ENSG00000257433 MBNL2 FAAP24 ZNF160 AL161729.2 GPALPP1 LINC01366 MMP2 AC231533.1 ELP6 AL354813.1 WRAP73 MRPL28 CCDC25 KLHL3 C15orf61 SLC39A8 HINT3 AL138760.1 CDC40 TRIP4 ATP8B1 LINC02209 TMEM260
STX10 CYP27B1 DDX19B FGD2 AC092807.3 SRXN1 YPEL4 AC023347.1 AP3S1 TMIGD3 ERICH6-AS1 JDP2 RPL15P11 RPL17P36 SLC8B1 PDCD2L RACGAP1 LINC03033 PAK1 SCML4 NFE2L3 DCTD LSM14B SNX19 LEF1
HSPH1 METAP1D AC018653.1 PLPBP SGK1 HIP1 AP001160.2 ABHD5 ARV1 ARSJ LINC01132 SF3A2 RTRAF IQANK1 CRTC3 MAFK IGFBP3 AC097372.1 TRPM3 ENSG00000273155 DIP2B KNSTRN SP2 CCZ1B HSP90AB1
SLC29A3 AC008703.1 SEC23IP RCAN1 ZNF516-AS1 PIANP CYCS C12orf43 FKBP11 PTGS2 RRM2 DDX59 TSPAN1 ENSG00000240708 TRPC4AP UBN2 ZNF142 AC118755.1 HSPB1 MEAF6 MT2A MYEOV MICOS10 MYDGF CCDC6
SLC38A4-AS1 NUBPL ENSG00000220204 ENC1 EVX1 LINC01234 QARS1 NHEJ1 ENSG00000279744 TMEM8B KCTD1 RAB5A BRD3 NHERF2 INTS4 THOC1 BAZ2B ENSG00000242602 SERPINA13P PIBF1 PPP1R12B AL590490.1 ENSG00000224311 RNA5SP96 ENSG00000270811
Z99774.1 EFTUD2 TPP2 ARPC4 PURG CFAP298 RNU7-13P ANAPC5 ENSG00000202344 AL354919.1 ZKSCAN8P2 ENSG00000227181 ZNF785 UPRT PNKD C4orf54 CDR2 CCNG1 CYC1 IRF7 ANKH DAB2IP LOC105377134 LOC101927410 ENSG00000279489
LINC01730 PARP11 OR6C70 DESI1 RBM17 PRH1 ENSG00000266997 RAB3IP-DT MTFMT ASCC2 AAGAB IWS1 ENSG00000283321 WDR11 AL592164.1 LINC02756 ENSG00000233902 ENSG00000267322 SPTBN4 TMEM62 VRTN ETV3 ZNF75A PRKG1-AS1 RN7SKP6
AL591222.1 CREBRF LRRFIP2 ZGRF1 ENSG00000224459 ENSG00000226604 ZC3H18 ENSG00000255921 PHF24 ZNF222 PTBP3 FANCM HMGN2 ASIC1 ALG1L2 C11orf91 CTPS1 LOC105374780 SNHG26 ARHGEF18 NARS1 ZFAND5 AGPAT5 E2F4 DUBR
CCDC34 SLC22A11 ENSG00000253711 PHKB PES1 FAF1 HNF1A-AS1 BRD2 PCOLCE2 H3C8 MALAT1 STX4 LINC00996 BORCS8 ENSG00000272086 ERFL SNTG2 ZNF232 ENSG00000232115 IL24 ZNF583 CP YJU2B MS4A1 CAPN3
PBLD ZMYND10 PIK3CD SLC49A4 FAM86DP AC005921.2 H3C9P GPX1 CCNL2 ENSG00000283299 SLC25A37 CRYZL1 FBRS AP000640.1 ATAD2 STAT2 MXD3 COX5B GPBP1L1 PSTK ENSG00000250666 SMG1 ELP3 RAPGEF2 PSMD11
AC004471.1 PRG4 ENSG00000224207 ENSG00000238220 ZNF644 DNMBP RPL14P6 LRRD1 ZNF282 NUCB1 ADCY3 NOL6 PPM1F LINC02868 HSPB9 CACNA2D3-AS1 ATXN2 SCAMP1-AS1 SARS2 ENSG00000260342 LINC02613 USP38 TCEA1 ADGRE2 MMP12
MT-ND1 CUL9 LOX LINC01093 COX6A1 KATNB1 SCAMP2 RNU6-365P RPSAP31 HACD2 ENSG00000223562 NXF1 METRNL AL023881.1 ENSG00000267581 AL445228.1 ABCF3 SERTAD2 RPL22L1 IL6ST TCF19 TMEM222 AMPH SLC38A5 FABP5P5
PKD2L2 NAA30 ABCC1 DHX29 HBZ VPS39 SMG6 ENSG00000249209 ENSG00000246560 ZMAT5 RNF11 BMP8A DHX30 ENSG00000237373 ENSG00000258256 ATP11A JSRP1 AP5S1 KDM5A TNFSF12 MIR1255A ZNF274 ENSG00000281348 ZBTB25 RANGAP1
PITPNM1 ADNP2 DDHD2 ENSG00000265469 FLNC-AS1 ENSG00000255641 FAM222A-AS1 TMEM132A CTTN ENSG00000224565 FAM227A NUB1 PRMT6 RELT OSBPL9P1 AL449266.1 UBE2V1P4 KIAA0825 DEAF1 AC004944.1 KLF3 MARCOL AMT PLEC ENSG00000218483
WDR1 AL137784.2 PRCC AGR2 BRK1 HMGA2-AS1 ENSG00000277112 UBE3B FASTKD1 GFM2 EPHX2 GSE1 C2orf76 DAPP1 UNC5B-AS1 CEP68 ENSG00000280734 CELF6 PHYHD1 TBC1D9 LINC02043 ANKRD44 ROR2 GNAI2 GVINP1
AL139287.1 TSPAN9 ENSG00000246898 ABI3 CIROZ RUMY1 SSBP3 ENSG00000268889 RRP7BP DDX59-AS1 TNFRSF17 ZNF217 ANXA3 SF3B2 RDH12 ENSG00000260735 PIGF ACTR2 CDADC1 HERPUD2-AS1 RAD51D ZBED3 RNA5SP481 ENSG00000229386 ZNF766
H2BC18 ENSG00000262708 INTS6L ELMOD3 TAL1 MIR3178 TRIQK POLR2G STEAP3 LCEP1 XPC TRAPPC3 MIR3622B ENSG00000259971 DBF4B CCDC47 NUDT4 UBALD2 LCLAT1 GGA1 ZNF7 USP3-AS1 FLG-AS1 LOC107984948 ILRUN-AS1
KRT8P20 RPS3AP18 ENSG00000249069 ENSG00000249985 THUMPD3 SCEL FBXO43 EPAS1 PHC2 TAF1A RNU6-638P ATP5MGP7 AIM2 AC090572.3 ATXN7L3 TSPOAP1 TRMT1 CAMSAP1 ZNF185 C1R ST7-AS2 IL16 BMI1 YOD1 ENSG00000254635
SETD5 RNH1 LOC124902819 PGM5P2 ENSG00000274430 LYRM4 AFP CFAP144 ZNF195 IGF1R ENSG00000249898 PPP1R1C BLOC1S4 ZNF781 CRYZ UBAP2L ZSWIM7 ENSG00000214853 LOC100130801 MAP4K1 LOC105371773 TNS4 VWA5B1 STK40 NKX2-5
ENAM LETMD1 ENSG00000248993 ZNF497 RPL36P1 OLFML2B NUDT17 MIR1276 AGBL2 CCDC167 DRC9 C6orf120 RNA5SP40 ENSG00000258704 ATP13A1 AL392046.1 ENSG00000279988 CSMD1 ENSG00000249650 CPQ DNAL4 ENSG00000168852 ID1 MORN1 ZNF695
ASF1B AC103769.1 SLC47A2 ENSG00000280134 NCBP1 AC115102.1 IRAG1-AS1 RARA VPS36 ARHGAP4 IRAK2 LOC102723834 RBM4B CASC11 PLEKHO1 SLC25A40 CCNB2 PNN MGRN1 MTND2P2 ZDHHC5 NINJ1 LINC01910 AC090109.1 ENSG00000280311
NOS3 DCPH1 LINC02458 CALB1 NDUFB5 ENSG00000255270 ZNF321P LRRC36 HEMGN CHPF2 LYPD1 RAB3GAP1 HMMR PSMB7 ENKUR VEPH1 ACOXL-AS1 LINC03064 SLC12A6 LINC00210 SLC25A5P5 RNF214 AC127521.1 CCL7 MMRN2
RRAS2 LAMTOR5-AS1 CYSRT1 SEC24C AC010737.1 CDS1 AC027117.1 GPR183 AC018607.1 ENSG00000234614 RPS18 ADSS1 RMND1 OVOL1-AS1 CKMT2-AS1 MT-ND6 PLXNB2 MVP TLR6 AC105275.2 ENSG00000268790 RPL7AP80 ENSG00000254275 CDC42BPB ZFYVE21
AMMECR1L LINC01276 LINC01728 PLPP6 AL139118.1 RNU5A-1 LMNTD1 MMADHC-DT PTPRA FSD1 RPL7AP82 TFAP4 TMEM40 AKAP13 SIRT1 TPCN1 CKLF ENSG00000258215 IL21 ARHGAP9 MIR3609 AC018761.2 RPLP1P13 TRPC6P5 ALOX12B
TRAV14DV4 ZFP64 H4C6 DZIP1L AC093904.4 RSAD2 AC044839.2 B4GAT1-DT TIGD3 HSD11B1-AS1 ANKRD13C-DT CRTAP CNTROB HNRNPUL2-BSCL2 IAH1 PSMB6 ENSG00000242154 MOCS3 TRIM28 ERBB2 CACYBP EIF4EBP3 ENSG00000227038 ETNK2 HNRNPU
ZNF213 SLC35D3 CGN SNORD114-21 SERPINB9 SCARA3 COMMD9 ALKBH7 AKR7A2 PRR11 LEPROTL1 LINC02273 ODF2L FBXL12 SGO2 PAWRP1 FZD4 AC087235.2 MINDY2 CCNB1 IRAG2 TSPAN10 GRK3-AS1 KSR1 MIR3663
HDAC11-AS1 CYFIP1 ING4 MFSD1 CDK16 ZNF529-AS1 SELENOT AL139420.2 LOC124906892 EIF4H ACAA1 RIC3 CALHM3 ETFRF1 PSMD13 ZNF10 ATP7B LOC105372424 ENSG00000185168 RPL18 MPP4 STAT5B ENSG00000279884 ENSG00000260905 LYSMD3
GPR155 CNN3 HSPB2 LOC107986375 SLC2A12 CCDC180 AC134043.2 F2RL3 DRC3 GID4 OR14I1 STEEP1 CDK5RAP3 AKAP7 CDC6 SLBP ZNF438 ENSG00000260624 EIF3F PSMA1 TYW1B NUDT16 ENSG00000253549 SLC35F5 ABCB9
LOC124900632 HMGB3P4 PIGB PRKCH-AS1 ZNRF2 RDH5 ZNF764 DNPEP-AS1 SESN3 ENSG00000250603 GNAS PUDP MB21D2 BAD LRRC37A5P TTC21A GTF2E1 KLHDC10 BIVM NPM1 EXD2 LOC102724023 SEMA4C EFHD2 LINC02243
ENSG00000269590 AC084871.1 ENSG00000259712 CNTN1 GMPPA SAE1 AAAS DISP1 ANKRD24 SMARCA5 USP30 EIF2A IGLV3-19 PSMA2 DDX21 CASP4LP SEMA3B RPL37AP9 LINC02154 ENSG00000259316 TMEM167A PLCB3 RGS5 R3HCC1L SLC2A4RG
RNU6-1 HIF1AN DGKG FEZ2 AC139493.2 MAML3 MRGBP LINC02288 ARPC3 LRRC56 MARS1 PPME1 PIGX NSUN6 ARIH1 CIMIP4 SPOCK1 KCTD18 IER5L C19orf12 AP005264.1 NBPF25P DCTN1 C7orf25 ENSG00000259687
ENSG00000282885 RPS20P29 TEX36-AS1 METTL2B MGAT4EP THUMPD3-AS1 SSR3 EMSY-DT RNU6-563P MTO1 TUBB FDX2 AP001267.4 AL662884.1 LINC03002 AC072062.1 ENSG00000272192 ATP8B1-AS1 ENSG00000197099 TBC1D19 AL589642.2 ENSA PNISR LINC00488 ATG2A
LRBA DYRK3-AS1 AC109460.4 POLH IGLV9-49 ENSG00000235371 MIR587 TOX-DT ENSG00000259788 GPBP1 SNORD84 AL008635.1 OGFRL1 CLUL1 GLIDR FAU SNORD70 SAP30 ATF7-NPFF CCDC33 NOP2 OR1X5P FAM81A LINC02614 GDPD5
MTMR4 AC121338.1 MAGI1 GLRX3 ATN1 STX18-AS1 DNAJC27 CMC4 AC005180.2 GPX4 CXCL14 BPGM CDH24 ENSG00000219703 ENSG00000227543 BAG2 RIDA MTCH2 RIMS2 RBX1 AC078909.2 TAF2 TSPYL4 JPX MED29
RNF40 EFHC1 TMX2-CTNND1 ANGEL1 UBE2Z LOC101927557 ENSG00000261420 ADORA2A ERGIC1 ZNF425 SOX9-AS1 LINC01409 ENSG00000256843 MIR4637 SYTL1 CLN6 VTCN1 ALG2 CD3D ENSG00000231703 TLCD3B AC005944.1 NOL12 ENSG00000272172 SH3BP5L
NACC1 ACVRL1 MTNAP1 KIAA0319 ENSG00000257878 AC027335.1 ENSG00000253552 ZNF598 ZNF641 Z98749.1 TRDN METTL3 RNU6-1067P ORC2 SCD5 EEF1B2P6 AC010395.1 ENSG00000240463 ENSG00000253691 DNAJC8 ENSG00000150526 AC034102.7 MGAT2 RASSF1-AS1 AC012150.2
VAT1 LOC124900375 AC084125.1 ANGEL2 ZNF324B NDE1 SEPTIN7P13 LINC01550 LINC02541 PMS2P3 AL121985.1 AC015712.1 CFAP20DC ZNF460-AS1 SLC25A5 ENSG00000278987 ALPL FKBP1A GLYATL1-AS1 CLN3 KRT10 SEC23B LOC101929718 IGFL2 ENSG00000232022
ENSG00000225098 PDXDC1 MAGOHB ZNF331 CADM2 AC073389.1 AC123595.2 SFN ENSG00000230024 ENSG00000230530 NSA2 DLG5 SEC61A2 ENSG00000257137 CSPP1 FAM25A MHENCR TBCK H2BC12 ADHFE1 ENSG00000236347 CCNDBP1 AL358472.3 RPS6KB1 FBXO34
TVP23B DLG4 RAB7B ENSG00000279029 IDH3G TNFAIP1 RNU6-40P GMPPB IPO4 AQR SH2D5 PCNX3 TSLIG3B ARMC9 ENSG00000186940 ATP6V0E1 RN7SL239P ENSG00000279019 PRKAB2 GXYLT2 POGLUT2 EPHA5 TNIP2 SLC50A1 AL513314.2
IFT52 ENSG00000279840 LOC124900476 NORAD PACRG RNU6-1231P CA5BP1 IARS1 MARF1 FAM225A FLRT3 AP003469.3 TUT7 SCAT8 AC003092.1 OSMR GTPBP1 MLLT11 ZMAT4 ENSG00000179038 YME1L1 PON1 ENSG00000272269 AC034213.1 AC090409.2
RNU4-70P SSX2IP ENSG00000267173 C5orf34 TNFRSF18 ENSG00000264845 WDR89 CCT7 TSPAN4 ACTN1 AC100791.1 TBCA RAB22A TAMM41 EIF2S1 BMX FNIP1 PRDM8 FOXL1 B3GALT5-AS1 PCNX4 STRAP HMX3 TNRC6C MORF4L2
RPL18P4 CEP43 BCL2L15 DTD1 ATOSB MIR128-1 EMC10 YAE1-DT ENSG00000246263 LINC00635 CTSS NPHP3 ENSG00000224367 CDR2-DT LOC105371597 DOLK TMEM238L B3GNT3 ENSG00000251151 RPL7P30 COL9A2 BRD4 RNA5SP448 AC124276.1 LRWD1
AC137834.2 RNU5E-6P SLC22A23 SCAMP3 AC025287.2 GNL3 SLC43A2 DNAJB6 MIR3929 ENSG00000198106 DPYD ENSG00000166848 CXCL11 ENSG00000277188 PSMD7-DT SPINK5 PLAC1 RGL1 FZD5 LOC124900439 OIP5-AS1 MYLK3 COG2 POM121C ENSG00000267432
ENSG00000230313 ENSG00000227236 ENSG00000234784 XPNPEP3 HJV DNLZ PSAPL1 CCNB3 DDX41 PMF1 ACADSB PDHA1P1 AC142472.1 ZNF431 CFAP276 ENSG00000186301 SH3BGRL2 AL358452.1 TMEM184B-AS1 KAT5 ERCC1 AC090360.1 AC116036.2 JMJD7-PLA2G4B ENSG00000226443
ANKRD23 LINC02774 AP000786.1 EIF3I ENSG00000261227 LOC124904154 ENSG00000232756 PRELID1 PCDH12 NAT1 KLRK1 H2BC3 USP37 ENSG00000267517 GSK3B-DT MIR193BHG STAG3L4 DUS1L MAPK1IP1L TLR4 CABIN1 CNTNAP2 ENSG00000263884 ENSG00000255144 GPD1L
GMPR2 SNORD70B PTGES3L-AARSD1 TSEN2 UBE2W TOMM7 ENSG00000278791 DKK4 ENSG00000277460 ENSG00000224187 ENSG00000283219 AC133794.1 ESCO1 TRIM24 RNF215 ENSG00000250651 ENSG00000169093 NYAP1 TMEM143 ENSG00000256007 HSP90AA1 GBP2 ENSG00000271430 ZNF248 RPL7AP4
RNU6-1220P NAGA IFNGR2 ALG10 MIR1207 ADCK1 MRPS18B DNAJC11 ITGB1-DT MTMR9 TXLNGY RBAK-RBAKDN PPP4R2 METTL1 KLRD1 AL109811.4 PREPL CEP83 LYAR PCBP2 AL163953.1 CHKA FAM133B LIX1L-AS1 CASP1
RN7SL861P MIR8074 DUSP1 SP7 APOL3 SRPRA ARID1A ZNF460 BCYRN1 MAPDA FAM227B SYT17 CBX7 KCND2 ULK2 ENSG00000204860 SBF2-AS1 PGM1 ENSG00000257599 SPDYC MIR3938 HDAC3 RNA5SP219 SYK ANKRD11-AS2
LOC101927413 PANDAR SAAL1 AFMID RPSAP38 SMG5 HAUS8 ENSG00000258790 MYL12-AS1 TASOR2 STK4-DT TMEM217 LUC7L3 GATA6-AS1 SNRPC CDK1 SHISA5 SACM1L IGLVI-70 TRAJ1 RPL12 EPC1 ENSG00000272721 RPL26 AC090589.2
MPZL1 CASC8 AC096920.1 ENSG00000231723 ENSG00000272057 NCBP3 MIR5700 LOC105372703 PARL WDR93 TRIM59 MTHFD1L RNU6-380P RNF44 TMEM266-AS1 PTPN4 ENSG00000280537 AC027575.2 AC025857.2 TTLL11 PLEKHF1 WDR12 DDX27 ELF3 MED4
DCP1B TENM4 ENSG00000249590 WDR5 PMS2CL SNORA49 MAP3K11 MIR1284 AGO3 AC008115.2 CDKN2B-AS1 AC009086.2 SLC41A2 MED16 ARPP19 DTNA PLPPR4 MAPK12 TMEM156 NECAB3 AKIRIN1 RNU6-592P CEP97 IFT70A ENSG00000272969
MKLN1 ENSG00000283408 ENSG00000256591 AQP5 ENSG00000253049 ZNF775 IGLV3-32 LONP2 PCBP1-AS1 TUBD1 FBXO36 ENSG00000277511 CAMLG TNIP3 TRIM34 AC128685.1 PFDN4P1 AL596094.1 ENSG00000228027 ENSG00000279591 AC009686.1 PTGIR LOC101927793 EIF2S3 UPF3A
RPLP0 BLOC1S3 UQCRB MRPL16 COA6 NPC1 CPM PRPF8 LINC00499 SUGT1P4-STRA6LP-CCDC180 CLK2 ENSG00000064489 ZNF384 MEA1 RERE ATF7 MGC16275 ARMC10 FGF14 BAIAP2 EXOSC4 ATF4 ETF1 LZTFL1 PDF
H2BC15 SNORD13 ENSG00000276302 PAXBP1 AP000347.2 CFAP61 ZNF561-AS1 ENSG00000232118 SETD1A ZNF823 SNORD83A RPL3 AL035420.3 PSCA APOA5 GRM7 ITPRID2 LINC01844 AC082651.4 LOC124903037 YWHAZ TRIM32 HLA-DQB1 ENSG00000259349 SSB
HMGB1P35 ENSG00000236936 MPV17L2 ENSG00000253380 ENSG00000280157 ADAM22 APTR DOP1A JUN TM9SF1 RNU4-66P AL450344.3 LINC01537 MAP4K5 ANKS6 ENSG00000237947 TCP11 LIMS1 ENSG00000272162 SCAF1 SRSF1 RNF135 LINC00601 ODAPH MAP3K5
CARD8 CKS2 GINS2 PRPF39-DT B4GALT3 NUDCD3 SNX1 PICALM MGLL CFAP119 AC013724.1 TIGD6 SARAF FAM174C CAND1 AP001412.1 ENSG00000268465 CTC1 SREBF1 AC012485.1 RPS6P8 LIN7C PLEKHG4B NELFA TCEANC2
LEMD1 MIR4440 AC010834.1 SMG1P1 ENPP3 PRELID3BP5 FLI1 UNC79 RAET1E-AS1 DAZAP1 ABHD11 KCNQ2 TRAJ33 NAMPT MYO1H ENSG00000230385 TEAD1 FZR1 MYO15B SNRPG LINGO1-AS1 ZNF335 FHIP1A-DT HSPA13 ENSG00000283519
FRYL MIR30E SPNS3 ENSG00000234142 KANSL2 HMGN3 MIR1245B IGLV3-21 MYO1C ARID3B SNORD114-18 RBP1 LIMK1 BCL6B KLHL25P1 ATF6 MED18 ENSG00000251477 CORO1A AC137590.2 AC022535.1 AL450345.1 TGILR AC093010.3 NDUFS6
UBE2A ZBTB47 HS2ST1 TYRO3 ACP6 HFE UBE2Q1 EXOSC3 GGT5 BLM CFAP70 SLC35A4 ZNF519 LHX1 SLC75A1 AL137009.1 SELPLG TTLL5 PTPRB ACSM3 AC007998.4 FNBP1L DCTN3 RB1-DT TFPI2
IDH3B ERI2 ENSG00000258571 RN7SL371P LINC03126 PRR5L PIGV ENSG00000260450 TTC13 IL31RA PCYT1A ENSG00000228437 WNT3 HABP2 LINC02608 TIMELESS DSC3 STK38 TRAF5 PRKAB1 CA14 RNU6-22P POLDIP3 LSM14A ENSG00000206828
MAP3K8 PLEKHG7 DCUN1D3 ENSG00000269303 FAM204A SPAG4 CDK5RAP2 FBXW2 WAPL-DT CDH2-AS1 HIBADH RPL19 ZCRB1 SERAC1 AC006249.1 PRKCB ENSG00000272647 PBX1-AS1 ACCS ENSG00000224167 RNU6-466P VPS51 PAFAH1B3 TUBB8P1 ENSG00000230337
